Set: GOBP_LAMELLIPODIUM_MORPHOGENESIS
Species: Homo sapiens
Database: MSigDB 2026.2.Hs, GO biological process
Description: lamellipodium morphogenesis
Exact source: GO:0072673

Members (16):
ARHGEF7, ARPIN, CD44, CORO1B, CORO1C, ENPP2, ITGB1, KANK1, MYO9B, PDPN, RREB1, SNX1, SNX2, SRC, VIL1, WASF1
